Organism: Caenorhabditis elegans
Source: ChIP-Atlas target genes
Method: ChIP-seq peaks within 1 kb of the transcription start site, averaged over public experiments; at most 1,000 genes are listed

Genes ranked by mean peak score (1000):
eelo-2, hyls-1, hpo-9, sec-61.G, F32D8.7, F32D8.13, ppfr-2, D2092.10, vps-22, C27F2.9, npp-19, set-21, rpl-7A, isy-1, T26E3.4, mes-2, dbt-1, sec-12, K02B12.2, ego-2, Y53H1C.3, H14E04.2, tra-3, dld-1, nspg-9,
ttc-37, rpl-35, taf-6.2, Y37E11AL.3, pqn-80, T10E9.8, T10E9.2, tasp-1, rnf-113, K01G5.10, F48A11.4, cmtr-2, Y41E3.1, let-858, elb-1, Y41C4A.9, Y41C4A.11, prx-19, ZK418.5, rbg-2, T22C1.12, Y39B6A.43, rft-2, sti-1, Y53C12A.6,
wht-3, har-1, mrpl-47, spot-1, B0361.11, isw-1, fipr-17, Y48A6B.3, fan-1, tba-2, C47B2.2, M70.5, Y53C12A.3, daf-15, cyn-10, cdc-48.1, C06A1.6, C45G9.2, C45G9.11, rbd-1, T23F6.3, E01B7.2, C06H5.8, eif-3.C, F59A6.11,
sld-2, larp-5, ric-19, pmlr-1, C32E8.4, F53H1.4, ddx-46, kle-2, C29E4.12, Y53F4B.9, Y53F4B.11, phb-2, mcm-2, npp-22, nssp-45, ppm-1.D, Y54F10BM.13, pafo-1, C55A6.7, C55A6.11, smg-8, ufd-3, C05C10.5, pola-1, Y47D3A.1,
W04B5.5, W04B5.3, rif-1.1, F11E6.10, mys-1, VC5.2, smu-1, fbxa-90, efl-1, lep-2, F13H8.2, sri-5, rsr-1, F28C1.1, C54D10.10, rcat-1, C03H5.5, C03H5.3, utp-20, pig-1, pash-1, rsl-24D1, Y32H12A.8, W03A5.2, knl-2,
ttc-7, ddp-1, klp-18, cogc-2, ZK829.7, rde-2, pfd-6, srr-10, clic-1, cav-2, micu-3, hrpu-2, eef-2, clsp-1, slr-2, Y59A8B.12, hcp-1, F02E9.3, F02E9.1, imb-3, knl-1, C02F5.2, C02F5.10, rme-8, Y55F3BR.1,
nol-6, Y51H7C.3, ska-3, rps-12, zip-4, nol-58, nep-26, mdt-22, clpp-1, eas-1, Y17G7B.18, rpl-3, rom-4, kbp-1, cra-1, K04C2.8, tbck-1, fbxb-88, ZK795.3, ZK795.2, Y59C2A.2, C33C12.10, tomm-20, Y71H2AM.3, vig-1,
pfs-2, agl-1, T10B5.3, supr-1, dnj-28, coh-3, bmk-1, F56A8.3, mif-3, F13G3.10, Y66D12A.10, mcm-4, Y39G10AR.32, exos-2, stip-1, C07E3.9, fbxl-2, spg-7, pfd-5, exos-9, npp-5, F07A11.4, gcn-2, Y81G3A.1, vps-28,
pdhk-2, rab-18, par-2, kbp-4, F40F8.11, W09C5.12, nbet-1, Y59E9AL.36, spas-1, penr-1, kin-19, wrt-5, pcn-1, H35B03.2, gex-3, pptr-2, div-1, cor-1, let-391, efr-3, gcn-1, haf-3, F57A10.2, W02H5.2, W02H5.19,
W02H5.11, top-2, npp-3, srpa-68, srh-16, rec-1, pif-1, mrps-16, ilcr-2, rps-15A, polh-1, vha-16, zhit-1, tag-281, tag-280, rnf-1, ints-1, cgh-1, C07H6.9, sap-140, abcf-2, T27E9.2, emb-5, acy-1, sup-35,
Y48A6C.4, plk-1, lam-1, W03F8.4, mdh-2, F20H11.4, hel-1, C26D10.4, pole-1, C26H9A.3, F40E3.3, sut-6, B0511.19, gtbp-1, glt-3, K08F4.3, mrt-2, snr-6, Y49E10.16, lin-36, cdt-1, phm-2, pri-2, W02D9.2, wdr-46,
rcor-1, lrpr-1, mppb-1, fem-3, T07F10.3, C55C3.8, abhd-11.2, nsph-1.2, syf-3, slc-25A32, gei-14, K07B1.7, mcm-7, hpo-18, figl-1, smr-1, F38A1.8, slc-36.4, rpb-11, W01G7.4, suds-3, rmh-2, rsp-4, ndx-6, prcc-1,
C39E9.12, F57C9.4, lsm-5, orc-1, dhs-11, pqn-21, cye-1, spin-4, rsp-3, mog-3, ptpn-22, gmn-1, Y75B8A.19, Y75B8A.18, F01F1.3, F01F1.15, F01F1.11, rpn-11, K07D4.2, set-18, allo-1, R102.11, F36A2.7, tim-1, Y75B8A.23,
dnsn-1, C24H12.4, rpl-5, col-38, sars-2, W03B1.9, ndua-5, lem-3, K07A1.17, Y94H6A.3, mcm-3, nssp-71, rpt-1, klp-13, sas-5, piit-1, ubc-18, R01H2.8, wdr-12, mff-2, Y54G11A.2, F44E2.9, F44E2.8, sod-1, rpl-12,
lin-54, san-1, ZC328.5, npp-23, lpd-3, T26C5.3, strm-1, cic-1, citk-1, ubc-7, sop-3, fcd-2, rha-2, sna-2, T13F2.6, plp-1, F45E4.6, dhhc-4, ZK757.1, mesp-1, acdh-13, spdl-1, snpc-1.1, fzy-1, F12A10.8,
F54E7.9, Y75B8A.7, trm-2A, mrpl-55, gly-9, cox-5A, mrpl-44, mccc-2, F13A7.14, acl-2, sas-6, Y45F10D.7, eef-1G, ctf-4, lem-4, Y55F3BR.11, rmif-2, Y104H12D.2, mrpl-28, rpb-8, rars-1, pcmd-1, dhhc-7, tost-1, sluh-7,
arx-6, mdf-1, enee-1, rsa-2, pas-5, pph-4.2, cyn-1, rpl-41.2, rpl-41.1, F26G1.1, iff-1, pqn-16, snrp-3, nduf-11, wdfy-2, set-17, T21B10.4, rcq-5, his-69, cyb-3, T06E6.1, trpp-10, Y71G12A.4, mel-32, hex-3,
fbxb-85, tmie-1, elo-1, orc-3, ppm-1.A, nefr-1, sep-1, gap-3, air-2, B0207.6, smc-4, F35G12.7, rfc-4, eef-1A.1, Y46E12BL.2, npp-12, T23H2.3, teg-1, mcm-10, ceh-92, Y66D12A.6, spn-4, spe-39, sas-4, F10E9.11,
F10E9.10, unc-61, cku-80, R07E5.7, mai-2, misc-1, B0432.10, snr-2, W08E3.4, let-630, hcp-6, rpc-1, C42D4.18, orc-5, cyb-1, unc-59, W09C5.1, rpl-22, ify-1, mec-6, cdgs-1, dnj-9, pdr-1, mdt-29, cyk-4,
C49A9.10, tir-1, Y73B3A.4, ahcy-1, madf-8, gsr-1, vars-1, szy-20, C18E9.5, icd-2, vps-33.1, sdz-1, cyn-3, nra-2, lin-53, rfc-1, pmp-3, unc-45, C06A1.7, mafr-1, Y62F5A.12, zwl-1, dot-1.1, skpt-1, F48E8.8,
E03H4.8, F53A3.7, spd-1, Y34D9A.3, eif-3.B, cwc-15, T26E3.5, cdl-1, Y65A5A.2, rga-4, ect-2, lsy-2, ostb-1, F53E10.6, rskn-2, C54G4.7, usip-1, srd-4, snf-6, mtg-1, dock-11, F22G12.4, fmo-5, umps-1, acl-6,
F08F3.8, stc-1, F54C9.3, mrpl-58, pir-2, mix-1, R06F6.12, hcp-2, atl-1, hpr-17, F32A11.1, scc-1, rpn-5, rpl-37.1, set-16, drr-2, tag-77, mes-6, cks-1, C09G4.4, F22E5.9, F22E5.21, F54D10.5, C37A5.7, tsfm-1,
capg-2, C34C12.8, wdr-60, C27F2.7, C27F2.10, rnr-1, vps-51, lin-35, B0546.4, chmp-7, atm-1, F56C11.3, mtm-9, gnrr-1, Y45G12C.16, C13B7.6, cct-6, alh-9, F56D2.2, fce-2, F48F5.8, tiar-1, lelo-4, C18A3.10, ima-2,
ncbp-2, F26A3.1, metr-1, chaf-2, Y71G12B.30, dpl-1, C24F3.2, rpb-6, dohh-1, cmtr-1, ldp-1, exo-1, btf-1, usp-46, brc-1, acs-19, snpc-3.4, vps-39, app-1, eef-1B.2, Y62E10A.3, frm-5.2, hira-1, spcs-2, mrg-1,
ctf-8, T22C1.5, dhs-1, F26G1.15, cct-5, atf-7, F25F2.1, set-2, cpi-2, cmt-1, wshc-4, lin-9, pqbp-1.1, kup-1, pold-1, smc-5, thoc-5, swsn-4, spo-11, gbas-1, usp28, syf-2, K04G7.1, btb-4, bath-5,
rtcb-1, cash-1, ttb-1, F52A8.1, sec-24.1, vps-4, cogc-6, air-1, K02F3.2, sys-1, T25G3.3, Y48G1C.8, rgr-1, gpr-2, zig-11, C35D10.1, K03H1.7, idh-1, sel-9, W02D7.6, cdc-73, grif-1, wwp-1, spd-5, npp-6,
spop-1, pygl-1, pri-1, F58A4.6, npp-8, nth-1, mcm-5, Y38E10A.33, Y38E10A.24, ncap-1, Y110A2AR.1, tag-52, metl-17, F32A7.8, Y38E10A.22, patr-1, dna-2, F54D10.4, skih-2, F01G4.4, mrrf-1, gldr-2, R02F2.7, R02F2.4, haf-6,
lin-61, bub-1, D2005.4, D2005.3, nasp-2, dnj-23, T24H10.4, swsn-7, Y47G6A.14, F19B6.1, W04A8.2, W04A8.1, nop-1, nono-1, ndc-80, col-2, cdk-2, pop-1, H05C05.2, lpd-6, evl-18, dscc-1, F34D10.3, rps-19, hsr-9,
smo-1, K12C11.7, romo-1, crn-1, bub-3, Y54G9A.7, polk-1, gpr-1, C04A11.2, aipl-1, F59H6.14, F56D2.3, ccdc-47, chk-1, M04F3.5, marb-1, F35G2.3, tcab-1, apg-1, aars-2, tipn-1, tbb-1, rib-2, F33H2.8, F33H2.3,
pie-1, nmy-2, T22C1.1, icp-1, Y39G10AR.9, act-2, act-1, spig-16, rpa-2, dph-2, C09G5.7, sqv-6, Y50D4C.6, trf-2, mis-12, fbxc-23, csc-1, nurf-1, daao-1, Y69A2AR.28, ani-1, Y87G2A.18, Y87G2A.1, kbp-3, cest-5.1,
F36D3.1, C01B10.9, K08D8.6, K08D8.1, F53F8.6, F53F8.5, attf-2, F09G2.2, prp-8, bath-42, let-754, C29E4.15, ska-1, Y106G6H.16, rsp-6, C33H5.13, pqn-51, K11D12.14, math-1, bath-24, rsa-1, clec-87, C13B4.1, pbs-1, K08D12.3,
melo-2, aspm-1, lipt-1, exos-1, sws-1, F39E9.14, algn-10, mrps-35, zen-4, C30F12.2, Y51B9A.5, F53F1.3, lig-1, C29A12.1, uba-2, F28F8.9, Y80D4G.2, Y53F4B.26, tyms-1, tmem-138, pch-2, slmp-1, H06I04.3, npp-9, golg-4,
F59A2.5, swsn-3, hcp-4, simr-1, C06A5.3, F37F2.2, thoc-3, spd-2, F32H2.10, atg-4.1, his-41, capg-1, par-5, M117.3, hrpa-1, Y8A9A.2, W03H9.2, nduf-2.2, dlc-1, pole-3, spsb-1, K08F11.1, grd-6, W08F4.10, hut-1,
vdac-1, mcd-1, R05G6.5, nstp-5, sucl-2, ciao-2B, ari-1.4, mrpl-2, prp-19, emb-1, K10D2.5, wapl-1, htz-1, W09B7.3, F07B7.14, hcp-3, Y73B6BL.29, eel-1, hrpu-1, mtr-4, catp-6, iff-2, F54C9.14, nit-1, metl-6,
nuaf-1, bir-2, rps-27, picd-1, adk-1, tin-13, DY3.8, mbf-1, nse-4, tbc-3, cdc-7, AH10.2, tram-1, npp-18, rfp-1, R05D3.8, Y55F3BL.6, F26F4.8, mcm-6, Y54G9A.5, R10E11.9, thk-1, rad-51, T24B8.7, W08F4.1,
Y73B6BL.22, sup-46, F19B10.1, rps-20, ekl-4, ruvb-2, T22D1.18, snr-3, rsp-5, Y57G11C.8, pigm-1, B0491.6, clec-104, ciao-1, C09E9.1, K09E3.2, cct-8, Y55F3AR.2, clec-9, chd-1, sqv-4, rps-28, Y41D4B.4, mek-5, C37A2.8,
mfsd-13.1, imb-1, srd-50, sfxn-1.5, slc-36.1, mdf-2, klp-19, nduv-3, rpb-12, daf-10, aly-2, F23C8.8, ife-3, B0348.10, tfg-1, tdpt-1, zyg-1, sam-4, ddl-1, F59E12.17, ung-1, Y56A3A.31, gip-2, Y42H9AR.4, Y42H9AR.1,
Y53F4B.7, cpsf-1, lin-5, dao-5, czw-1, F20D12.12, blos-4, hsp-4, che-3, sre-47, C07D8.5, rpl-37A, bop-1, nol-10, cec-5, gpa-9, gpa-8, gsa-1, rhgf-3, mlc-5, hip-1, K08D10.11, polq-1, him-10, vha-11,
C56G3.2, cec-2, C33C12.11, lelo-1, Y44A6C.1, ZK1053.2, nrde-2, atad-3, thum-1, kbp-5, ndua-13, pck-2, hpo-8, T15B7.15, Y73F8A.14, Y47H9C.12, dnj-10, wrm-1, E02H9.3, T26C11.4, C53C11.4, gcna-1, eftu-2, C50B6.3, ran-1,
dkc-1, R05H5.3, vha-3, Y38F2AL.12, Y62H9A.7, sly-1, sip-1, tofu-6, nprt-1, cox-10, mtx-1, dnj-12, cdt-2, T01C3.2, nonu-1, F26A1.1, acs-13, Y65B4BL.6, men-1, Y39G8B.2, hmg-1.2, mog-4, srh-246, atf-4, T04C10.11

Factor: lin-37 (uncharacterized protein)
